Organism: Drosophila melanogaster
Source: Alliance of Genome Resources curated wild-type expression

Genes expressed here (1):
- Dll (Distal-less): (adult stage, in situ reporter) PMID:18403201

Structure: medulla intrinsic neuron Mi5
Medulla intrinsic narrow field neuron with both fine and bleb-type arborizations in medulla layer M8 and the serpentine layer, but with only fine arborizations in medulla layer M6 (Morante and Desplan, 2008; Fischbach and Dittrich, 1989).
Identifier: FBbt:00003780
Synonyms: medullary intrinsic neuron Mi5; Mi5
Parent terms: is a medulla intrinsic columnar neuron; is a optic lobe narrow field columnar neuron
